Organism: Drosophila melanogaster
Source: FlyEnrichr library GO Biological Process 2018
Set type: genes annotated to a Gene Ontology biological process

Genes (44):
- ac (achaete)
- aop (anterior open)
- aos (argos)
- ari-1 (ariadne 1)
- aurA (aurora A)
- barc (barricade)
- brat (brain tumor)
- brm (brahma)
- btd (buttonhead)
- cas (castor)
- CG7512 (uncharacterized protein)
- cwo (clockwork orange)
- Delta (delta)
- dpn (deadpan)
- E(spl)m3-HLH (Enhancer of split m3, helix-loop-helix)
- E(spl)m5-HLH (Enhancer of split m5, helix-loop-helix)
- E(spl)m7-HLH (Enhancer of split m7, helix-loop-helix)
- E(spl)m8-HLH (Enhancer of split m8, helix-loop-helix)
- E(spl)mbeta-HLH (Enhancer of split mbeta, helix-loop-helix)
- E(spl)mdelta-HLH (Enhancer of split mdelta, helix-loop-helix)
- E(spl)mgamma-HLH (Enhancer of split mgamma, helix-loop-helix)
- E(z) (Enhancer of zeste)
- ed (echinoid)
- erm (earmuff)
- HDAC1 (Histone deacetylase 1)
- heca (headcase)
- Hey (Hairy/E(spl)-related with YRPW motif)
- hry (hairy)
- Hs3st-B (Heparan sulfate 3-O sulfotransferase-B)
- hth (homothorax)
- klu (klumpfuss)
- l(1)sc (lethal of scute)
- lbe (ladybird early)
- lbl (ladybird late)
- Myc (Myc)
- N (Notch)
- numb (numb)
- pnt (pointed)
- pros (prospero)
- Rcc1 (Regulator of chromosome condensation 1)
- sc (scute)
- Sidpn (similar to Deadpan)
- spi (spitz)
- unk (unkempt)

Gene set: regulation of neurogenesis (GO:0050767)
